# Cortisol succinate

Organism: Homo sapiens
Source: DSigDB
Evidence: approved drug, ChEMBL activity

Targets (1):
- NFE2L2 (NFE2 like bZIP transcription factor 2): Potency 206.0 nM
